Set: MP:0003099 retinal detachment
Species: Mus musculus
Database: Enrichr library MGI Mammalian Phenotype 2017
Set type: genes associated with a phenotype

Genes (10):
Best1, Bmp4, Rho, Efemp1, Ldlr, Mitf, Pdgfrb, Prkcq, Rpl24, Sparc
